Organism: Homo sapiens
Source: DisGeNET, curated associations
Class: Disease or Syndrome

Associated genes (4):
- ADAMTS13 (ADAM metallopeptidase with thrombospondin type 1 motif 13): score 0.80; CTD, GENOMICS_ENGLAND, ORPHANET, UNIPROT; 23 papers
- F3 (coagulation factor III, tissue factor): score 0.30; CTD; 1 papers
- TFPI (tissue factor pathway inhibitor): score 0.30; CTD; 1 papers
- THBD (thrombomodulin): score 0.30; CTD; 1 papers

Disease: Congenital Thrombotic Thrombocytopenic Purpura
UMLS: C1268935
